# intracellular water homeostasis

Organism: Xenopus tropicalis
Source: Gene Ontology annotations
Aspect: biological process
Evidence codes: IBA biological aspect of ancestor; IEA electronic annotation

A homeostatic process involved in the maintenance of a steady state level of water within a cell.

Genes annotated directly (5):
- aqp11 (aquaporin 11): involved in, IBA
- aqp12a (aquaporin 12A): involved in, IBA
- aqp4 (aquaporin 4): acts upstream of or within, IEA
- LOC100487834 (aquaporin-4): acts upstream of or within, IEA
- XB5993457 (provisional ortholog of aquaporin 4): acts upstream of or within, IEA

Identifier: GO:0009992
Synonyms: cellular water homeostasis
Parent terms: is a cell volume homeostasis; is a intracellular chemical homeostasis
